microRNA set: EEF1G
Species: Homo sapiens
Database: miEAA, miRTarBase mature

microRNAs (2):
hsa-miR-16-5p hsa-miR-218-5p
